Organism: Homo sapiens
Source: Harmonizome dataset GeneRIF Biological Term Annotations
Set type: biological term
Association: gene-biological term associations from literature-supported statements describing functions of genes
Measurement: association by literature curation

Genes (12):
MAPKAPK2 CDKN3 MS4A3 IPO5 KPNA2 TNPO2 KPNB1 RAN TNPO1 CCNA2 CDK2 GSK3B

Set: kap
